Disease: Bronchitis, Chronic
Species: Homo sapiens
Database: DisGeNET, all sources
UMLS: C0008677
Class: Disease or Syndrome

Score 0.3 or more (2):
- VEGFA (vascular endothelial growth factor A)
- NPY (neuropeptide Y)

Score 0.1 to 0.3 (60):
- IL10 (interleukin 10)
- HDAC2 (histone deacetylase 2)
- ICAM1 (intercellular adhesion molecule 1)
- MPO (myeloperoxidase)
- NOS2 (nitric oxide synthase 2)
- CFTR (CF transmembrane conductance regulator)
- FAM13A (family with sequence similarity 13 member A)
- CRACR2B (calcium release activated channel regulator 2B)
- CHRNA3 (cholinergic receptor nicotinic alpha 3 subunit)
- DNAH5 (dynein axonemal heavy chain 5)
- DNMT3B (DNA methyltransferase 3 beta)
- DRC4 (dynein regulatory complex subunit 4)
- RPGR (retinitis pigmentosa GTPase regulator)
- SCNN1A (sodium channel epithelial 1 subunit alpha)
- SCNN1B (sodium channel epithelial 1 subunit beta)
- SCNN1G (sodium channel epithelial 1 subunit gamma)
- SPAG1 (sperm associated antigen 1)
- OFD1 (OFD1 centriole and centriolar satellite protein)
- DNAH11 (dynein axonemal heavy chain 11)
- ZBTB24 (zinc finger and BTB domain containing 24)
- CCNO (cyclin O)
- DNAAF11 (dynein axonemal assembly factor 11)
- DNAH1 (dynein axonemal heavy chain 1)
- DNAI1 (dynein axonemal intermediate chain 1)
- STK36 (serine/threonine kinase 36)
- NME8 (NME/NM23 family member 8)
- ZMYND10 (zinc finger MYND-type containing 10)
- HYDIN (HYDIN axonemal central pair apparatus protein)
- DNAAF5 (dynein axonemal assembly factor 5)
- CCDC40 (coiled-coil domain 40 molecular ruler complex subunit)
- ODAD2 (outer dynein arm docking complex subunit 2)
- DNAAF2 (dynein axonemal assembly factor 2)
- CFAP298 (cilia and flagella associated protein 298)
- DNAI2 (dynein axonemal intermediate chain 2)
- CSMD1 (CUB and Sushi multiple domains 1)
- ODAD4 (outer dynein arm docking complex subunit 4)
- DNAL1 (dynein axonemal light chain 1)
- RSPH3 (radial spoke head 3)
- CFAP300 (cilia and flagella associated protein 300)
- DRC2 (dynein regulatory complex subunit 2)
- RSPH1 (radial spoke head component 1)
- DRC1 (dynein regulatory complex subunit 1)
- ODAD1 (outer dynein arm docking complex subunit 1)
- LRRC56 (leucine rich repeat containing 56)
- ODAD3 (outer dynein arm docking complex subunit 3)
- DNAAF1 (dynein axonemal assembly factor 1)
- DNAAF6 (dynein axonemal assembly factor 6)
- CARMIL2 (capping protein regulator and myosin 1 linker 2)
- DNAAF4 (dynein axonemal assembly factor 4)
- CYS1 (cystin 1)
- CFAP221 (cilia and flagella associated protein 221)
- RSPH9 (radial spoke head component 9)
- GAS2L2 (growth arrest specific 2 like 2)
- COPD (Pulmonary disease, chronic obstructive, severe early-onset)
- CCDC39 (coiled-coil domain 39 molecular ruler complex subunit)
- MCIDAS (multiciliate differentiation and DNA synthesis associated cell cycle protein)
- RSPH4A (radial spoke head component 4A)
- DNAAF3 (dynein axonemal assembly factor 3)
- DNAJB13 (DnaJ heat shock protein family (Hsp40) member B13)
- DNAAF19 (dynein axonemal assembly factor 19)

Score below 0.1, mostly text-mined (56):
- IL4 (interleukin 4)
- GSTM1 (glutathione S-transferase mu 1)
- IL5 (interleukin 5)
- TNF (tumor necrosis factor)
- FEV (FEV transcription factor, ETS family member)
- NR3C1 (nuclear receptor subfamily 3 group C member 1)
- PDE4A (phosphodiesterase 4A)
- SERPINA1 (serpin family A member 1)
- CCL11 (C-C motif chemokine ligand 11)
- AP2A2 (adaptor related protein complex 2 subunit alpha 2)
- CAMP (cathelicidin antimicrobial peptide)
- CCR3 (C-C motif chemokine receptor 3)
- CRAT (carnitine O-acetyltransferase)
- CRP (C-reactive protein)
- CTLA4 (cytotoxic T-lymphocyte associated protein 4)
- CYP2B6 (cytochrome P450 family 2 subfamily B member 6)
- ELANE (elastase, neutrophil expressed)
- EPHX1 (epoxide hydrolase 1)
- GSTM2 (glutathione S-transferase mu 2)
- GSTP1 (glutathione S-transferase pi 1)
- GSTT1 (glutathione S-transferase theta 1)
- HLA-A (major histocompatibility complex, class I, A)
- HPD (4-hydroxyphenylpyruvate dioxygenase)
- HSPA4 (heat shock protein family A (Hsp70) member 4)
- IFNA1 (interferon alpha 1)
- IFNA13 (interferon alpha 13)
- CXCL8 (C-X-C motif chemokine ligand 8)
- IL9 (interleukin 9)
- IL9R (interleukin 9 receptor)
- IL13 (interleukin 13)
- IL15 (interleukin 15)
- LEP (leptin)
- LEPR (leptin receptor)
- LTB (lymphotoxin beta)
- MARCKS (myristoylated alanine rich protein kinase C substrate)
- MMP9 (matrix metallopeptidase 9)
- MUC5AC (mucin 5AC, oligomeric mucus/gel-forming)
- PTCH1 (patched 1)
- PTPRC (protein tyrosine phosphatase receptor type C)
- SFTPD (surfactant protein D)
- SLC7A1 (solute carrier family 7 member 1)
- THBD (thrombomodulin)
- TIMP1 (TIMP metallopeptidase inhibitor 1)
- TP53 (tumor protein p53)
- SCGB1A1 (secretoglobin family 1A member 1)
- VIP (vasoactive intestinal peptide)
- VIPR1 (vasoactive intestinal peptide receptor 1)
- FZD8 (frizzled class receptor 8)
- ATF6 (activating transcription factor 6)
- GIT1 (GIT ArfGAP 1)
- TRPV6 (transient receptor potential cation channel subfamily V member 6)
- RLFP1 (RLF pseudogene 1)
- CHID1 (chitinase domain containing 1)
- PPP1R2C (PPP1R2 family member C)
- IL33 (interleukin 33)
- RPL31P11 (ribosomal protein L31 pseudogene 11)
